Gene set: reproductive tract
Species: Caenorhabditis elegans
Database: WormEnrichr library Anatomy GeneRIF Predicted zscore
Set type: genes predicted for the term from their co-expression with genes already linked to it

Genes (200):
str-204, metr-1, C34C12.1, phlp-2, acr-6, Y79H2A.3, ZK1320.14, F09E10.5, F44B9.9, ets-4, abu-3, mspn-1, rpi-2, srz-83, F31F7.1, zer-1, nhr-88, egl-4, srsx-30, ell-1, daf-2, F25B4.3, C39F7.1, C33B4.5, sulp-6,
clpf-1, T03G11.10, tos-1, lpin-1, F49E11.2, grsp-1, mak-1, C33E10.4, Y47H9C.9, arrd-28, ghi-1, prmt-5, mmaa-1, T21H3.5, F12D9.2, srxa-8, ZC21.8, C56G2.15, C50E3.7, T28C6.5, Y17D7B.5, Y54E5A.8, cal-7, sru-42, mef-2,
dbd-16, T06A1.6, kin-14, F09E5.12, sel-11, pkg-2, mdt-15, emb-8, atf-7, str-208, akap-1, nhr-230, lgc-31, cwp-4, F22E5.13, F26F2.15, glt-6, scpl-1, K02D10.4, srj-34, D1007.10, elpc-2, hif-1, M01H9.5, dos-3,
ZK1010.2, nra-1, R06C1.6, ndnf-1, rec-1, C06C3.3, epic-3, ztf-17, F58G11.4, C53A5.11, pugs-4, C34B4.2, srx-87, F32D8.11, znf-236, F58D5.9, Y46E12BL.2, F25E5.9, best-22, cdk-5, T27F6.8, gstk-2, farl-11, C08D8.1, twk-13,
F25B5.5, pgap-3, AC3.9, C27A2.12, F32B5.6, CC8.2, C52A11.3, ztf-22, swt-3, zig-11, str-9, Y71F9AL.8, pigq-1, B0238.9, K09H11.9, try-15, Y54E10BL.1, F26F12.3, frpr-21, F59A1.11, npr-14, T28B11.1, shpk-1, Y57A10A.37, rgs-4,
Y75B8A.23, Y43B11AR.3, snpc-1.4, mnk-1, W06H8.6, arl-13, F42A6.6, Y34D9A.8, F40G12.7, Y105C5A.2, ZK112.5, srg-14, T12F5.2, srt-47, snb-7, C36E8.4, C55B7.3, tent-5, lit-1, srbc-41, str-83, glb-15, D1054.5, acr-5, daf-5,
Y57E12AL.3, Y57G11C.18, lelo-2, Y116A8C.43, tmem-107, F21A9.1, ced-5, Y53C12B.7, tsp-18, F19B2.5, T05C12.8, npr-23, Y106G6D.5, clec-142, T28F12.1, mml-1, DH11.2, coq-6, F25H2.12, srw-78, B0222.10, K03B4.1, kel-1, fbxa-23, T05C3.2,
C16C10.13, pde-2, WBGene00013922, picd-1, Y49A3A.3, pde-6, ncl-1, F11A1.2, spsb-1, T05B11.7, unc-49, F23B12.4, mec-19, dnj-20, ZK1010.12, T04C9.1, C24A11.2, F54F2.6, mdt-17, ulp-4, daf-4, srh-266, W01C8.1, Y105C5A.21, F46C5.1
